# cone-rod dystrophy 14

Organism: Rattus norvegicus
Source: Alliance of Genome Resources disease annotations
Evidence codes: IEA electronic annotation

A cone-rod dystrophy that is characterized by deterioration of the cone in childhood or early adult life and progressive deterioration of the rod photoreceptor cells in later life that has material basis in mutation in the GUCA1A gene on chromosome 6p21.1.

Associated genes (1):
- Guca1a (guanylate cyclase activator 1A): implicated via orthology, IEA based on GUCA1A (Hsa)

Identifier: DOID:0080314
Synonyms: COD3; cone dystrophy 3; CORD14; GUCA1A-RELATED CONDITION; GUCA1A-RELATED DISORDERS
Parent terms: is a cone-rod dystrophy; is a retinitis pigmentosa
